Organism: Candida tropicalis MYA-3404
Source: Gene Ontology annotations
Aspect: biological process
Evidence codes: IEA electronic annotation

Genes annotated directly (1):
- CTRG_03353 (uncharacterized protein): acts upstream of or within, IEA

GO term: negative regulation of protein secretion
Any process that stops, prevents, or reduces the frequency, rate or extent of the controlled release of a protein from a cell.
Identifier: GO:0050709
Synonyms: down regulation of protein secretion; down-regulation of protein secretion; downregulation of protein secretion
Parent terms: is a regulation of protein secretion; is a negative regulation of protein transport; is a negative regulation of secretion by cell
Regulates: negatively regulates protein secretion
